# clathrin complex

Organism: Macaca mulatta
Source: Gene Ontology annotations
Aspect: cellular component
Evidence codes: IBA biological aspect of ancestor; IEA electronic annotation

A protein complex that consists of three clathrin heavy chains and three clathrin light chains, organized into a symmetrical three-legged structure called a triskelion. In clathrin-coated vesicles clathrin is the main component of the coat and forms a polymeric mechanical scaffold on the vesicle surface.

Genes annotated directly (6):
- BAIAP2L2 (BAR/IMD domain containing adaptor protein 2 like 2): part of, IEA
- CLTA (clathrin light chain A): part of, IEA
- CLTC (clathrin heavy chain): part of, IEA; IBA
- CLTCL1 (clathrin heavy chain like 1): part of, IEA; IBA
- VPS33A (VPS33A core subunit of CORVET and HOPS complexes): colocalizes with, IEA
- VPS41 (VPS41 subunit of HOPS complex): colocalizes with, IEA

Identifier: GO:0071439
Synonyms: clathrin triskelion
Parent terms: is a membrane protein complex; part of clathrin coat
